Set: foxh1
Organism: Homo sapiens
Source: Harmonizome dataset GeneRIF Biological Term Annotations
Set type: biological term
Association: gene-biological term associations from literature-supported statements describing functions of genes
Measurement: association by literature curation
forkhead box H1. FOXH1 encodes a human homolog of Xenopus forkhead activin signal transducer-1. FOXH1 protein binds SMAD2 and activates an activin response element via binding the DNA motif TGT(G/T)(T/G)ATT. [provided by RefSeq, Jul 2008] (NCBI Entrez Gene Database, 8928)

Genes (13):
- MIXL1 (Mix paired-like homeobox)
- PRKACG (protein kinase cAMP-activated catalytic subunit gamma)
- SMAD2 (SMAD family member 2)
- TGFB1 (transforming growth factor beta 1)
- NODAL (nodal growth differentiation factor)
- PRKACA (protein kinase cAMP-activated catalytic subunit alpha)
- TCF3 (transcription factor 3)
- PRKACB (protein kinase cAMP-activated catalytic subunit beta)
- ESR1 (estrogen receptor 1)
- TCF12 (transcription factor 12)
- FOXH1 (forkhead box H1)
- AR (androgen receptor)
- SMAD3 (SMAD family member 3)
